# CLCN6 IDG ionchannel ARCHS4 coexpression

Organism: Homo sapiens
Source: Enrichr library ARCHS4 IDG Coexp
Set type: genes whose expression correlates most with the named gene across public RNA-seq samples
Resource: http://amp.pharm.mssm.edu/archs4

Genes (299):
AC004987.9, AC005077.14, AC130709.1, ACKR5, ACSBG2, ACTL7A, ACTL7B, ACTRT2, ADAM6, ADCY1, AGAP13P, AKAP3, AKAP4, AL121578.7, ANKRD13B, ANKRD30BP3, ANKRD53, AP2A1, APLP1, ARHGAP35, ATP1A3, ATP6V0A1, BICRAL, BPIFA3, BRSK1,
BSN, C10orf62, C11orf42, C16orf78, C16orf82, C20orf141, C20orf173, C21orf140, C2orf78, C3orf22, CABS1, CALR3, CAPZA3, CAVIN4, CBY2, CCDC136, CCDC185, CCDC188, CCDC196, CCDC54, CCDC63, CELF3, CELSR3, CFAP144P1, CHD5,
CIMAP1D, CLIP3, CLK2P1, CLSTN3, CPAP, CSMD1, CST13P, CTA-246H3.8, CTAGE1, CTB-134H23.2, CTD-2008P7.6, CTIF, CTNND2, DCAF1, DLG4, DNAJB8, DNAJC4, DOCK3, DRICH1, DUSP21, DUSP8, ELOA2, ENAM, ENO2, ETNK2,
EVX2, FAM153A, FAM153B, FAM187B, FAM238B, FAM90A1, FBXO39, FNDC8, GALNTL5, GARIN1B, GARIN2, GARIN3, GARIN4, GARIN5B, GARIN6, GDI1, GIGYF2, GNAO1, GOLGA2P6, GOLGA6B, GOLGA6C, GOLGA6D, GOLGA6L10, GOLGA6L17P, GOLGA6L2,
GOLGA6L22, GOLGA6L3P, GOLGA6L5P, GOLGA6L7, GOLGA8F, GOLGA8G, GOLGA8O, GOLGA8T, GRIK5, GTF2IP12, GTF2IP20, GTSF1L, H1-7, H1-9P, HDAC11, HIGD1AP17, HOMER2P1, HOMER2P2, HPCA, HPCAL4, HSFY1, HSFY1P1, HSFY2, IQCF4P, KCNQ2,
KIF1A, KIF2B, KIF3C, KIF5A, LELP1, LINC01347, LMNTD2, LRRC37A11P, LRRC37A3, LRRC37A4P, LRRC37A6P, LRRC74A, LRTM3, MADD, MAPK8IP1, MAPK8IP2, MAPK8IP3, MAPRE3, MEX3B, MROH5, MROH7, MS4A14, NDRG4, NMNAT2, NPIPA1,
NPIPB4, NPIPB6, NSUN4, ODF1, ODF2, OR2H1, PCSK4, PHF1, POLR1HASP, PPP1R2C, PRM1, PRM2, PRM3, PRR30, PRRT2, PRSS37, PRSS58, RAB3A, RAB6B, RAD21L1, RERE, RGPD3, RNF133, RNF148, RNF151,
RP11-100G15.12, RP11-1023L17.2, RP11-104H15.12, RP11-114H24.2, RP11-1379J22.7, RP11-160C18.2, RP11-162O14.1, RP11-162O14.2, RP11-244K5.6, RP11-24M17.5, RP11-266L9.3, RP11-274B21.2, RP11-294C11.11, RP11-402G3.5, RP11-403F21.4, RP11-404K5.2, RP11-457D20.2, RP11-483E23.2, RP11-486O13.5, RP11-505K9.4, RP11-526D8.7, RP11-527L4.9, RP11-566K19.5, RP11-578F21.4, RP11-613H2.1,
RP11-632K20.6, RP11-727F15.14, RP11-798K23.3, RP11-848G14.5, RP11-91K8.4, RP11-974F13.5, RP11-98J23.1, RP13-254B10.1, RP5-860F19.8, RTP5, RUFY3, RUNDC3A, SCN8A, SEPTIN3, SEPTIN4, SLC25A22, SLC35G6, SLC6A1, SLC6A10P, SLFNL1, SNAP91, SOX30, SPACA4, SPANXN2, SPATA3,
SPATA31A1, SPATA31A3, SPATA31A5, SPATA31C1, SPATA31C2, SPATA31D1, SPATA31D3, SPATA31D4, SPATA31D5P, SPATA31E1, SPATA31F1, SPATA31F2P, SPATC1, SPEM1, SPEM2, SPMAP2L, SPPL2C, SPTBN4, SPZ1, SREBF2, SRRM5, SSUH2, ST6GAL1, STARD9, STPG3,
STXBP1, SYNDIG1, SYT11, TBATA, TBC1D26, TBC1D28, TBC1D29P, TBC1D3B, TBC1D3F, TBC1D3G, TBC1D3P1, TBC1D3P2, TEKT5, TEX44, TEX55, TEX56P, TMCO5A, TMCO5B, TMEM191A, TMEM191B, TMEM191C, TMEM31, TMEM59L, TNKS, TNP1,
TNP2, TNPO1P2, TP53INP2, TP53TG5, TPPP2, TRIM17, TRIM42, TSKS, TSSK1B, TSSK2, TSSK6, TTBK1, TTLL8, TXNDC2, U51561.1, UBE2U, UBL4B, UBQLN3, UBQLNL, UVRAG, VN1R32P, ZBTB47, ZDHHC19, ZSWIM9
